# regulation of oligodendrocyte differentiation

Organism: Homo sapiens
Source: Harmonizome dataset GO Biological Process Annotations 2023
Set type: biological process
Association: gene-biological process associations from curated gene annotations
Measurement: association by literature curation

Any process that modulates the frequency, rate or extent of oligodendrocyte differentiation. (Gene Ontology, GO_0048713)

Genes (19):
- CXCR4 (C-X-C motif chemokine receptor 4)
- DAAM2 (dishevelled associated activator of morphogenesis 2)
- DRD3 (dopamine receptor D3)
- HES1 (hes family bHLH transcription factor 1)
- HES5 (hes family bHLH transcription factor 5)
- IL34 (interleukin 34)
- MDK (midkine)
- NF1 (neurofibromin 1)
- NOTCH1 (notch receptor 1)
- OPALIN (oligodendrocytic myelin paranodal and inner loop protein)
- PTN (pleiotrophin)
- PTPRZ1 (protein tyrosine phosphatase receptor type Z1)
- SLC45A3 (solute carrier family 45 member 3)
- SOX1 (SRY-box transcription factor 1)
- TENM4 (teneurin transmembrane protein 4)
- TMEM98 (transmembrane protein 98)
- TNFRSF1B (TNF receptor superfamily member 1B)
- TNFRSF21 (TNF receptor superfamily member 21)
- ZNF365 (zinc finger protein 365)

Link: http://amigo.geneontology.org/amigo/term/GO_0048713
